GO term: G protein-coupled ATP receptor activity
Species: Homo sapiens
Database: Gene Ontology annotations
Description: Combining with ATP and transmitting the signal across the membrane by activating an associated G-protein; promotes the exchange of GDP for GTP on the alpha subunit of a heterotrimeric G-protein complex.
Identifier: GO:0045031
Parent terms: is a G protein-coupled purinergic nucleotide receptor activity
Aspect: molecular function
Evidence codes: IBA biological aspect of ancestor; IDA direct assay; IEA electronic annotation; ISS sequence or structural similarity

Genes annotated directly (2):
- P2RY1 (purinergic receptor P2Y1): enables, ISS; IBA; IEA
- P2RY11 (purinergic receptor P2Y11): enables, IDA PMID:18048695; IEA; IBA
